Multiple Organ Failure
Homo sapiens, Enrichr library DisGeNET

Set type: genes associated with a disease
Resource: https://www.disgenet.org

Genes (16):
FASLG, TNF, SERPINE1, IL10, PROC, SST, MIF, FAS, XDH, F3, HMGB1, ALOX5, MMP9, IL13, CD14, LBP
